# 469 min post first-cleavage Ce

Organism: Caenorhabditis elegans
Source: WormBase development annotations

The time period encompassing the 469th minute post first cleavage at 20 Centigrade with respect to Sulston's lineage tree.

Genes expressed at this stage: WBPaper00040986 (56):
- alr-1 (Homeobox ARX homolog alr-1)
- ama-1 (DNA-directed RNA polymerase II subunit RPB1)
- attf-4 (AT hook-containing protein attf-4)
- C25D7.10 (TPT domain-containing protein)
- C50F7.5 (Basic proline-rich protein)
- cdc-5L (Cell division cycle 5-like protein)
- ceh-16 (Homeobox protein engrailed-like ceh-16)
- ceh-21 (Homeobox protein ceh-21)
- ceh-41 (Homeobox domain-containing protein)
- ceh-43 (Homeobox domain-containing protein;Homeobox protein ceh-43)
- ceh-6 (Homeobox protein ceh-6)
- cep-1 (Transcription factor cep-1)
- cnd-1 (Neurogenic differentiation factor 1)
- dhhc-10 (Palmitoyltransferase)
- die-1 (C2H2-type domain-containing protein)
- dsl-1 (Delta-like protein dsl-1)
- egl-27 (Egg-laying defective protein 27;GATA-type domain-containing protein)
- egl-5 (Homeobox protein egl-5)
- elt-1 (GATA-type domain-containing protein;Transcription factor elt-1)
- elt-6 (Transcription factor elt-6)
- eor-1 (C2H2-type domain-containing protein;Zinc finger protein)
- F21D5.9 (C2H2-type domain-containing protein)
- fkh-4 (Forkhead box protein fkh-4)
- gadr-1 (pseudo)
- ges-1 (Gut esterase 1)
- glp-1 (glp-1/Notch intracellular domain)
- lin-26 (Transcription factor lin-26)
- lin-39 (Homeobox protein lin-39)
- lsy-27 (Zinc finger protein lsy-27)
- mab-5 (Homeobox protein mab-5)
- madf-10 (MADF domain-containing protein)
- mnm-2 (Zinc finger protein mnm-2)
- moe-3 (CCCH-type zinc finger protein moe-3)
- myrf-2 (Myelin regulatory factor homolog 2, N-terminal)
- nfyb-1 (Nuclear transcription factor Y subunit nfyb-1)
- nhr-171 (Nuclear receptor domain-containing protein)
- nhr-23 (Nuclear hormone receptor family member nhr-23)
- nhr-25 (Nuclear hormone receptor family member nhr-25)
- nhr-49 (NR LBD domain-containing protein;Nuclear hormone receptor family member nhr-49)
- nhr-68 (NR LBD domain-containing protein;Nuclear hormone receptor family member nhr-68)
- nhr-69 (Nuclear hormone receptor family member nhr-69)
- pal-1 (Homeobox protein pal-1)
- pgp-3 (Multidrug resistance protein pgp-3)
- pha-4 (Defective pharyngeal development protein 4)
- R144.3 (C2H2-type domain-containing protein)
- rad-54.L2 (Helicase ARIP4;Helicase ATP-binding domain-containing protein)
- rbm-26 (C3H1-type domain-containing protein;RRM domain-containing protein)
- saeg-2 (Suppressor of activated egl-4 protein 2)
- sdz-28 (BTB domain-containing protein)
- sup-37 (C2H2-type domain-containing protein)
- swsn-7 (ARID domain-containing protein;SWI/SNF chromatin remodeling complex subunit swsn-7)
- tbx-8 (T-box transcription factor tbx-8)
- tps-2 (Alpha,alpha-trehalose-phosphate synthase;Trehalose-6-phosphate phosphatase C-terminal domain-containing protein)
- ttx-3 (LIM/homeobox protein ttx-3)
- unc-130 (Forkhead box protein unc-130)
- zip-8 (bZIP transcription factor 8)

Identifier: WBls:0000580
Parent terms: is a occurrent; is a C. elegans life stage occurring during 2-fold embryo; part of 2-fold embryo Ce
